GO term: regulation of cerebellar neuron development
Species: Danio rerio
Database: Gene Ontology annotations
Description: Any process that modulates the frequency, rate or extent of cerebellar neuron development.
Identifier: GO:1905079
Parent terms: is a regulation of neuron differentiation; is a regulation of cell development
Regulates: regulates cerebellar neuron development
Aspect: biological process
Evidence codes: IMP mutant phenotype

Genes annotated directly (1):
- polr3b (polymerase (RNA) III (DNA directed) polypeptide B): acts upstream of or within, IMP PMID:36650939
